Disease: atelosteogenesis type III
Species: Homo sapiens
Database: GenCC gene-disease validity submissions
Identifier: MONDO:0007168

Genes (1):
- FLNB (filamin B): supportive (autosomal dominant, Orphanet); definitive (autosomal dominant, G2P) PMID:14991055
